Organism: Rattus norvegicus
Source: Rat Genome Database disease ontology annotations
Evidence codes: ISO sequence orthology

Genes annotated directly (1):
- Pde6b (phosphodiesterase 6B): ISO from OMIA PMID:15064680

Disease: cone-rod dystrophy 1
A cone-rod dystrophy that has material basis in variation in the chromosome region 18q21.1-q21.3.
Identifier: DOID:0111009
Synonyms: CORD1; CRD1
Parent terms: is a cone-rod dystrophy
